Relations of Homo sapiens NEK5 in curated interaction databases, through Pathway Commons

NEK5 interacts with DVL2 (BioGRID) [PMID 34299191]; FTL (BioGRID) [PMID 33961781]; NEK1 (IntAct/BioGRID) [PMID 27173435]; PRKN (BioGRID) [PMID 35256949].